CSNK1D (casein kinase 1 delta)
Homo sapiens, KEA3, mentha library

Content: binding partners from mentha

Interacting proteins (95):
PML, GEMIN7, CRY2, SSMEM1, FHL1, CSNK1A1, CEP128, DAP3, TRIM3, SMAD3, TEX264, SNX24, USP16, DVL1, MAF1, KCTD17, DRICH1, KLC1, CCDC14, RHOJ, GAPVD1, MAPT, RP2, SMAD2, APP,
PPP1R14A, PRKAR2B, MCC, SMAD4, TP53, TRA2A, AKAP9, LZTS2, PPP6C, FAM110B, SMURF1, PER1, IKZF4, CRY1, CACNG2, SACK1H, CACNG4, HSPA8, SNCA, AXIN1, DBNDD2, NXF2B, SACK1D, BRCA1, LURAP1,
CSNK1E, ANKRD49, DVL3, PER2, CCNA1, TDP1, APC, HMMR, CACNG5, NEDD4, PTPN14, FAM199X, JUN, JPT2, BYSL, PLEKHA7, PAK5, PCM1, ULK2, BACE1, ZDHHC17, VPS13B, NFATC1, RAB1A, MICU2,
ATM, GJA1, PDE4DIP, CRAMP1, PTBP3, EVI5, CDH1, RIPK4, ATOH1, MTSS1, MDM2, ZNF618, LRRK2, TRIM9, ZBTB8A, FKBPL, PTPRD, LDLRAD4, YWHAZ, KDR
